# MUC13_DMBT1 positive cells, Stomach

Organism: Homo sapiens
Source: ScType database
Tissue: Stomach

Expressed markers (15):
ADRA2A, ALDOB, BTNL3, CDX1, CHP2, DMBT1, ENPP7, GUCA2B, ISX, KRT20, MIR194-2, SI, SLC17A4, SLC5A12, TM4SF20
